increased Ly6C high monocyte number
Mus musculus, Mouse Genome Informatics, Mammalian Phenotype annotations of single-gene genotypes

increase in the number of monocytes that express high levels of Ly6C and low MHC class II that represent a subset of circulating inflammatory monocytes that are recruited to infected or inflamed tissues

Identifier: MP:0013022
Parent terms: is a increased monocyte cell number; is a abnormal Ly6C high monocyte number

Genes whose perturbation gives this phenotype (11):
- Adm2 (adrenomedullin 2): Adm2<em1Zhan>/Adm2<em1Zhan> PMID:29980671
- Bach2 (BTB and CNC homology, basic leucine zipper transcription factor 2): Bach2<tm1a(EUCOMM)Wtsi>/Bach2<tm1a(EUCOMM)Wtsi>
- Clpp (caseinolytic mitochondrial matrix peptidase proteolytic subunit): Clpp<tm1a(EUCOMM)Wtsi>/Clpp<tm1a(EUCOMM)Wtsi>
- Cog6 (component of oligomeric golgi complex 6): Cog6<tm1a(EUCOMM)Wtsi>/Cog6<tm1a(EUCOMM)Wtsi>
- Cxcr2 (C-X-C motif chemokine receptor 2): Cxcr2<tm1a(EUCOMM)Wtsi>/Cxcr2<tm1a(EUCOMM)Wtsi>
- Herc1 (HECT and RLD domain containing E3 ubiquitin protein ligase family member 1): Herc1<em3(IMPC)Wtsi>/Herc1<em3(IMPC)Wtsi>
- N4bp1 (NEDD4 binding protein 1): N4bp1<tm1.2Vmd>/N4bp1<tm1.2Vmd> PMID:32971525
- Stim1 (stromal interaction molecule 1): Stim1<tm1.1Pg>/Stim1<+> PMID:31666234
- Ticam1 (TIR domain containing adaptor molecule 1): Ticam1<Lps2>/Ticam1<Lps2> PMID:26015500
- Trappc9 (trafficking protein particle complex 9): Trappc9<tm1a(EUCOMM)Wtsi>/Trappc9<tm1a(EUCOMM)Wtsi>
- Trim31 (tripartite motif-containing 31): Trim31<em1Cya>/Trim31<em1Cya> PMID:27929086
